Organism: Homo sapiens
Source: MSigDB 2026.2.Hs, GO biological process

Members (33):
SLC38A2, KMO, ADORA2A, ABAT, ARL6IP5, SLC43A2, ITGB1, SLC38A3, RGS4, SLC17A8, SLC43A1, ACE2, NPY5R, PER2, AVPR1A, NTSR1, CLTRN, STXBP1, SLC12A2, DTNBP1, AVP, SLC7A5, GABBR1, ARL6IP1, SYT4,
ATP1A2, GRM7, ADORA1, RGS2, TNF, RAB3GAP1, LEP, GRM2

Gene list: GOBP_REGULATION_OF_AMINO_ACID_TRANSPORT
regulation of amino acid transport
Exact source: GO:0051955
